Gene list: fanconi anaemia nuclear complex
Species: Homo sapiens
Database: Harmonizome dataset GO Cellular Component Annotations
Description: A protein complex composed of the Fanconi anaemia (FA) proteins including A, C, E, G and F (FANCA-F). Functions in the activation of the downstream protein FANCD2 by monoubiquitylation, and is essential for protection against chromosome breakage. (Gene Ontology, GO_0043240)
Link: http://amigo.geneontology.org/amigo/term/GO:0043240
Set type: cellular component
Association: gene-cellular component associations from curated gene annotations
Measurement: association by literature curation

Genes (12):
FAAP100, FAAP20, FAAP24, FANCA, FANCB, FANCC, FANCE, FANCF, FANCG, FANCL, FANCM, STRA13
